increased splenocyte number
Mus musculus, Mouse Genome Informatics, Mammalian Phenotype annotations of single-gene genotypes

increase in the expected number of cells of the spleen

Identifier: MP:0009338
Synonyms: increased spleen cell number
Parent terms: is a abnormal splenocyte number

Genes whose perturbation gives this phenotype (24):
- Pkn1 (protein kinase N1): Pkn1<tm1Kik>/Pkn1<tm1Kik> PMID:23223530
- Il2 (interleukin 2): Il2<tm1Hor>/Il2<tm1Hor> PMID:16709807
- Bcl2l11 (BCL2 like 11): Bcl2l11<tm1.1Ast>/Bcl2l11<tm1.1Ast> PMID:18275831; Bcl2l11<tm3Rjd>/Bcl2l11<tm3Rjd> PMID:19841067; Bcl2l11<tm1.1Ast>/Bcl2l11<tm1.1Ast> PMID:19841067
- Was (Wiskott-Aldrich syndrome): Was<tm1Sbs>/Was<tm1Sbs> PMID:19805221; Was<tm1Itl>/Was<tm1Itl> PMID:19805221; Was<tm1Itl>/Y PMID:19805221; 3 more
- Esrra (estrogen related receptor, alpha): Esrra<tm1Vgi>/Esrra<tm1Vgi> PMID:20519122
- Fas (Fas cell surface death receptor): Fas<lpr>/Fas<lpr> PMID:18275831
- Zc3h12c (zinc finger CCCH type containing 12C): Zc3h12c<tm2d(EUCOMM)Hmgu>/Zc3h12c<tm2d(EUCOMM)Hmgu> PMID:31126966
- Crh (corticotropin releasing hormone): Crh<tm1Maj>/Crh<tm1Maj> PMID:15843539
- Lcn2 (lipocalin 2): Lcn2<tm1Mrgr>/Lcn2<tm1Mrgr> PMID:21507940
- Mfap2 (microfibrillar-associated protein 2): Mfap2<tm1a(KOMP)Wtsi>/Mfap2<tm1a(KOMP)Wtsi> PMID:27445989
- Bsg (basigin): Bsg<tm1Tmu>/Bsg<tm1Tmu> PMID:25891969
- C9orf72 (C9orf72, member of C9orf72-SMCR8 complex): C9orf72<tm1.1Eggn>/C9orf72<tm1.1Eggn> PMID:27412785
- Klf13 (Kruppel-like transcription factor 13): Klf13<tm1Kren>/Klf13<tm1Kren> PMID:17442931
- Grk6 (G protein-coupled receptor kinase 6): Grk6<tm1.1Mca>/Grk6<tm1.1Mca> PMID:23443560
- Rinl (Ras and Rab interactor-like): Rinl<tm1.1Boun>/Rinl<tm1.1Boun> PMID:37703004
- Procr (protein C receptor, endothelial): Procr<tm1.1Pcl>/Procr<tm1.1Pcl> PMID:26045607
- Gata1 (GATA binding protein 1): Gata1<tm2Sho>/Gata1<tm2Sho> PMID:11342429; Gata1<tm2Sho>/Y PMID:11342429
- Trex1 (three prime repair exonuclease 1): Trex1<tm1.1Fwpe>/Trex1<tm1.1Fwpe> PMID:25848017
- Ptpn2 (protein tyrosine phosphatase, non-receptor type 2): Ptpn2<tm1Mtr>/Ptpn2<tm1Mtr> PMID:22590589
- Bmf (BCL2 modifying factor): Bmf<tm1Rjd>/Bmf<tm1Rjd> PMID:19841067
- Mims2 (mitochondrial inner membrane scaffold 2): Fam210b<em1Cya>/Fam210b<em1Cya> PMID:39000360
- Tet2 (tet methylcytosine dioxygenase 2): Tet2<tm1.2Rao>/Tet2<tm1.2Rao> PMID:21873190
- Usp21 (ubiquitin specific peptidase 21): Usp21<tm1.1Jhy>/Usp21<tm1.1Jhy> PMID:24493797
- Sesn1 (sestrin 1): Sesn1<tm1a(EUCOMM)Wtsi>/Sesn1<tm1a(EUCOMM)Wtsi> PMID:28114291
